Compound: THDOC
Species: Homo sapiens
Database: Probes & Drugs

Targets (20):
- G6PD (glucose-6-phosphate dehydrogenase): cellular pActivity 4.5
- GABRA1 (gamma-aminobutyric acid type A receptor subunit alpha1): biochemical pActivity 6.72
- GABRA2 (gamma-aminobutyric acid type A receptor subunit alpha2): biochemical pActivity 6.72
- GABRA3 (gamma-aminobutyric acid type A receptor subunit alpha3): biochemical pActivity 6.72
- GABRA4 (gamma-aminobutyric acid type A receptor subunit alpha4): biochemical pActivity 6.72
- GABRA5 (gamma-aminobutyric acid type A receptor subunit alpha5): biochemical pActivity 6.72
- GABRA6 (gamma-aminobutyric acid type A receptor subunit alpha6): biochemical pActivity 6.72
- GABRB1 (gamma-aminobutyric acid type A receptor subunit beta1): biochemical pActivity 6.72
- GABRB2 (gamma-aminobutyric acid type A receptor subunit beta2): biochemical pActivity 6.72
- GABRB3 (gamma-aminobutyric acid type A receptor subunit beta3): biochemical pActivity 6.72
- GABRD (gamma-aminobutyric acid type A receptor subunit delta): biochemical pActivity 6.72
- GABRE (gamma-aminobutyric acid type A receptor subunit epsilon): biochemical pActivity 6.72
- GABRG1 (gamma-aminobutyric acid type A receptor subunit gamma1): biochemical pActivity 6.72
- GABRG2 (gamma-aminobutyric acid type A receptor subunit gamma2): biochemical pActivity 6.72
- GABRG3 (gamma-aminobutyric acid type A receptor subunit gamma3): biochemical pActivity 6.72
- GABRP (gamma-aminobutyric acid type A receptor subunit pi): biochemical pActivity 6.72
- GABRQ (gamma-aminobutyric acid type A receptor subunit theta): biochemical pActivity 6.72
- KMT2A (lysine methyltransferase 2A): biochemical pActivity 7.45
- MAPT (microtubule associated protein tau): biochemical pActivity 4.9
- PMP22 (peripheral myelin protein 22): biochemical pActivity 4.02
